Organism: Homo sapiens
Source: ChEA3 tissue library, ovary
Content: genes co-expressed with the factor in samples of this tissue

Co-expressed genes (300):
SPCS2, SMNDC1, CNOT4, IKZF5, EFNA5, TFG, USP2, DEDD, PIAS1, EIF1B, ATP5PF, UBE2V1, NBDY, DNALI1, HSPA5, PLAGL2, RP11-544M22.13, EIF1, SUMO1, IQCK, UBE2B, LAPTM4A, PAN3, CLDND1, SEC63,
HNRNPH3, SOX4, RP11-65B7.2, DGUOK, HES1, DAAM1, KLF10, RP11-762I7.5, ANP32E, OSER1, SPCS2P4, PRPF38A, CYSTM1, STMP1, MTPAP, IRF6, NGDN, TMEM35B, HIBCH, RAB3D, SLCO3A1, DPAGT1, S100A11, SUSD6, ARL3,
MAPK1IP1L, SRRM1, MYO6, SRP14, NDUFC2-KCTD14, ING3, ERG28, TRAF6, BCL9, MT-CYB, APOOL, CFAP126, DPY30, MT-CO2, SHTN1, ZC4H2, THYN1, SGPL1, TXNL1, CASP2, TARDBP, PDCD10, CRIPT, MYNN, EIF4EBP3,
MTATP6P1, LIMS4, B3GALT1, TMEM60, THRB, LSM12, MYADM, MPZL2, ZMYM5, B3GNT7, PIGT, ARID5B, PPP1R14C, PNOC, OCIAD2, C2orf76, RRAGB, ZNF706, HNRNPA3, SERTAD2, KAZN, CRIP1, SNRPEP2, SEM1, DDX24,
MAK, CDC42P3, METTL18, GNG5, BAG5, ING1, TMEM258, SNW1, RP11-111F16.2, RP11-201K10.3, KLK6, RAB19, CLDN6, HMGB3, ASB12, HSPE1, CFAP96, CBLL1, ACVR2A, FAM133B, NMI, NME5, CDKL2, CARD16, UCP2,
KLK13, PPIL4, HNRNPA2B1, RAP2B, DNAJC19, IFITM3, COX6A1, ZNF165, CAMTA1, PUM1, DCP1A, DNAJB1, MRFAP1L1, HNRNPH2, ADNP, MLF1, TMPRSS3, ZBED3, MT-ND1, HSPE1-MOB4, FAAH2, NCSTN, UBE2E2, SIX4, RP11-777J24.1,
BANF1, TOB1, PER2, TMEM216, MT-ATP6, SEC62, PPIAP2, RPP21, ATP6V1G1, TBC1D22B, FOLR1, S100A2, C14orf39, RBPJ, TSTD1, VCF2, MT-ND5, NCK1, SRPRA, RP4-781L3.1, PMAIP1, COMMD6, TULP3, H3P6, RP11-288E14.2,
NCBP2, SLC29A3, MICOS10, RPL21P12, TCEAL8, RYBP, RBM4, RP11-320P11.1, NCOA7, CMTM7, LAMTOR2, RP11-16E23.4, OARD1, CHP1, OST4, BEX3, UBXN2B, SYS1, FRG1, TSPAN7, SNX27, ST7, IFTAP, S100A13, NPC2,
SFT2D1, CDC26, SMIM26, PPP3CA, CTC-260F20.3, TBPL1, BEX4, PTEN, CDR2L, ABI1, SSBP3, TCEAL9, STAU1, GTF2A2, S1PR2, HMGN2P4, GPHRB, COMMD10, SARNP, HMGN3, NRBF2, KCNK1, MMGT1, PTRHD1, CLUL1,
DAZAP2, PIN4, GABARAPL2, SELENOK, TMEM265, ATP6V1F, RPL21P33, MRPS17, MORC2, ZDHHC6, MPZL3, RNLS, ZFP36L1, RP11-1035H13.3, APEX1, ZSCAN31, MRPL47, OSCP1, PDCL3, DYNLL1, RPS26P31, MRPL22, TTC17, RP11-80I15.1, SKP1,
OCLN, TMEM139, CFAP210, TPRKB, TMEM179B, DNAJA1, CH17-270A2.2, SMDT1, ZBTB43, CAPSL, PCIF1, TMEM14A, RP11-577H5.5, DAD1, PSME2, LSM6, SSB, NXF1, SMIM22, TTC9C, PPP1CB, SMN1, CCNK, C10orf95, KLHL31,
MED10, PSME1, BCL10, LYSET, TYW1, PARD6B, FAM81B, CCL20, SLIT2, UPRT, RPL13AP7, PBDC1, RPL34P6, CNOT9, GPN1, INTS7, RUBCN, SPIN4, CCDC167, ARL14, SDHAF3, CXADR, S100A5, SERPINI1, RPIA

Transcription factor: TCF7L2 (transcription factor 7 like 2)
